Disease: obesity (part 2 of 2)
Species: Mus musculus
Database: Alliance of Genome Resources disease annotations
Description: An overnutrition that is characterized by excess body fat, traditionally defined as an elevated ratio of weight to height (specifically 30 kilograms per meter squared), has material basis in a multifactorial etiology related to excess nutrition intake, decreased caloric utilization, and genetic susceptibility, and possibly medications and certain disorders of metabolism, endocrine function, and mental illness.
Identifier: DOID:9970
Synonyms: obesity disorder
Parent terms: is a overnutrition; is a Overweight
Child terms with annotated genes: Borjeson-Forssman-Lehmann syndrome (1); early-onset obesity, adrenal insufficiency, and red hair (1); MEHMO syndrome (2); Wilson-Turner syndrome (2); Clark-Baraitser syndrome (1); Cohen syndrome (3); proprotein convertase 1/3 deficiency (1); morbid obesity (27); Prader-Willi syndrome (8); Abdominal Obesity (24)
Evidence codes: IEA electronic annotation; TAS traceable author statement

Associated genes, continued:
- Mmp9: marker via orthology, IEA based on MMP9 (Hsa)
- Htr2c: implicated via orthology, IEA based on HTR2C (Hsa)
- Nr3c1: implicated via orthology, IEA based on NR3C1 (Hsa), Nr3c1 (Rno)
- Il6ra: implicated via orthology, IEA based on IL6R (Hsa) | marker via orthology, IEA based on IL6R (Hsa)
- Bmp5: implicated via orthology, IEA based on gbb (Dme)
- Gnl3l: implicated via orthology, IEA based on nst-1 (Cel)
- Gstp2: implicated via orthology, IEA based on gst-10 (Cel)
- Tub (TUB bipartite transcription factor): implicated, TAS (Tub<tub>) PMID:8606774; TAS (Tub<tub>) | implicated via orthology, IEA based on TUB (Hsa), tub-1 (Cel)
- Nmb: implicated via orthology, IEA based on NMB (Hsa) | marker via orthology, IEA based on Nmb (Rno)
- Aldh1a2: implicated via orthology, IEA based on alh-1 (Cel)
- Mfn2: marker via orthology, IEA based on MFN2 (Hsa), Mfn2 (Rno)
- Sim1: implicated, TAS (Sim1<tm1Fan>) PMID:11448938 | implicated via orthology, IEA based on SIM1 (Hsa)
- Prlh: implicated, TAS (Prlh<tm1Taon>) PMID:19033670 | implicated via orthology, IEA based on Prlh (Rno)
- Htr1b (5-hydroxytryptamine (serotonin) receptor 1B): marker via orthology, IEA based on Htr1b (Rno)
- Tnf: marker via orthology, IEA based on TNF (Hsa)
- Lef1: implicated via orthology, IEA based on pop-1 (Cel)
- Tulp2: implicated via orthology, IEA based on tub-1 (Cel)
- Pcsk1: implicated via orthology, IEA based on PCSK1 (Hsa) | implicated, TAS (Pcsk1<N222D>) PMID:16644867
- Alox12: marker via orthology, IEA based on Alox12 (Rno)
- C5ar1: implicated via orthology, IEA based on C5ar1 (Rno)
- Ca3: marker via orthology, IEA based on Ca3 (Rno)
- Npy1r: implicated, TAS (Npy1r<tm1Tped>) PMID:14525913 | marker via orthology, IEA based on Npy1r (Rno)
- Degs2: implicated via orthology, IEA based on ifc (Dme)
- Trf: marker via orthology, IEA based on Tf (Rno)
- Hrh3: implicated via orthology, IEA based on Hrh3 (Rno)
- Hfe: implicated via orthology, IEA based on HFE (Hsa)
- Ctsc: marker via orthology, IEA based on Ctsc (Rno)
- Ctnnb1: implicated via orthology, IEA based on arm (Dme)
- Rspo1: marker via orthology, IEA based on Rspo1 (Rno)
- Dhx33: implicated via orthology, IEA based on let-355 (Cel)
- Cdkn2a: marker via orthology, IEA based on Cdkn2a (Rno)
- Etv1: implicated via orthology, IEA based on Ets96B (Dme)
- Gnl3: implicated via orthology, IEA based on nst-1 (Cel)
- Cpt1a: marker via orthology, IEA based on Cpt1a (Rno)
- Lipg: marker via orthology, IEA based on LIPG (Hsa)
- Gng10 (guanine nucleotide binding protein (G protein), gamma 10): implicated via orthology, IEA based on Gγ1 (Dme)
- Slc15a2: implicated via orthology, IEA based on pept-1 (Cel)
- Ucp1 (uncoupling protein 1 (mitochondrial, proton carrier)): implicated via orthology, IEA based on UCP1 (Hsa)
- Gorasp1: implicated via orthology, IEA based on Grasp65 (Dme)
- Pon2: marker via orthology, IEA based on Pon2 (Rno)
- Apoc1: implicated via orthology, IEA based on APOC1 (Hsa)
- Itpr1: implicated via orthology, IEA based on Itpr (Dme)
- Gnas: implicated via orthology, IEA based on GNAS (Hsa)
- Cartpt: implicated via orthology, IEA based on CARTPT (Hsa) | marker via orthology, IEA based on Cartpt (Rno)
- Oprm1: marker via orthology, IEA based on Oprm1 (Rno) | implicated via orthology, IEA based on OPRM1 (Hsa), Oprm1 (Rno)
- Ehd1: marker via orthology, IEA based on Ehd1 (Rno)
- Tgfb1: marker via orthology, IEA based on TGFB1 (Hsa); IEA based on TGFB1 (Hsa), Tgfb1 (Rno)
- Tfam (transcription factor A, mitochondrial): marker via orthology, IEA based on TFAM (Hsa), Tfam (Rno)
- Gng5c: implicated via orthology, IEA based on Gγ1 (Dme)
- G6pd2: marker via orthology, IEA based on G6pd (Rno)
- Tsc1: implicated via orthology, IEA based on Tsc1 (Rno)
- Wars2: implicated via orthology, IEA based on prx-10 (Cel)
- Dio2: implicated via orthology, IEA based on DIO2 (Hsa)
- Tcf3: implicated via orthology, IEA based on hlh-2 (Cel)
- Inppl1: implicated via orthology, IEA based on INPPL1 (Hsa)
- Myod1: marker via orthology, IEA based on Myod1 (Rno)
- Hdac6: implicated via orthology, IEA based on HDAC6 (Dme)
- Foxc2: implicated via orthology, IEA based on FOXC2 (Hsa)
- Retn: implicated via orthology, IEA based on RETN (Hsa)
- Hspa1b: implicated via orthology, IEA based on HSPA1B (Hsa)
- Adra2b: implicated via orthology, IEA based on ADRA2B (Hsa)
- Mir155 (microRNA 155): marker via orthology, IEA based on MIR155 (Hsa)
- Plxnb3: implicated via orthology, IEA based on PlexB (Dme)
- Glul: implicated via orthology, IEA based on Glul (Rno)
- Ar: implicated, TAS (Ar<tm1Ska>) PMID:12943692 | implicated via orthology, IEA based on AR (Hsa)
- Gapdhrt: marker via orthology, IEA based on Gapdh (Rno)
- Hsdl1 (hydroxysteroid dehydrogenase like 1): implicated via orthology, IEA based on let-767 (Cel)
- Hk1: implicated via orthology, IEA based on HK1 (Hsa); IEA based on Hk1 (Rno)
- Nr1h2: marker via orthology, IEA based on Nr1h2 (Rno) | implicated via orthology, IEA based on NR1H2 (Hsa)
- Abhd4: implicated via orthology, IEA based on puml (Dme)
- Ncoa1: implicated, TAS (Ncoa1<tm1.1Hkaw>) PMID:15312245
- Lbp: marker via orthology, IEA based on LBP (Hsa) | implicated via orthology, IEA based on Lbp (Rno)
- Nmur2: implicated via orthology, IEA based on PK1-R (Dme)
- Ncf2: marker via orthology, IEA based on Ncf2 (Rno)
- Capn2: implicated via orthology, IEA based on CalpA (Dme)
- Fgg: marker via orthology, IEA based on Fgg (Rno)
- Cx3cr1: implicated via orthology, IEA based on CX3CR1 (Hsa)
- Tcf7l2: implicated via orthology, IEA based on pop-1 (Cel)
- Sftpa1: marker via orthology, IEA based on Sftpa1 (Rno)
- Foxo3 (forkhead box O3): marker via orthology, IEA based on Foxo3 (Rno)
- Thada: implicated via orthology, IEA based on THADA (Dme)
- Itgam: marker via orthology, IEA based on ITGAM (Hsa)
- Adamts20: implicated via orthology, IEA based on gon-1 (Cel)
- Apoe: marker via orthology, IEA based on APOE (Hsa)
- Nampt: marker via orthology, IEA based on NAMPT (Hsa)
- Gng2: implicated via orthology, IEA based on Gγ1 (Dme)
- Ddi2: implicated, TAS (Rsc1a1<tm1Koep>) PMID:15601832
- Med13l: implicated via orthology, IEA based on skd (Dme)
- F7 (coagulation factor VII): implicated via orthology, IEA based on F7 (Hsa)
- Fat4: implicated via orthology, IEA based on ft (Dme)
- Fjx1: implicated via orthology, IEA based on fj (Dme)
- Gng11: implicated via orthology, IEA based on Gγ1 (Dme)
- B2m: marker via orthology, IEA based on B2M (Hsa)
- Gal: marker via orthology, IEA based on GAL (Hsa)
- Apoa1 (apolipoprotein A-I): marker via orthology, IEA based on APOA1 (Hsa)
- Atp5f1d: implicated via orthology, IEA based on Atp5f1d (Rno)
- Rab7: implicated via orthology, IEA based on rab-7 (Cel)
- Prkcd: marker via orthology, IEA based on Prkcd (Rno)
- Cd40: implicated via orthology, IEA based on Cd40 (Rno)
- Npy2r: implicated via orthology, IEA based on NPY2R (Hsa)
- Pnpla3: implicated via orthology, IEA based on bmm (Dme) | marker via orthology, IEA based on Pnpla3 (Rno)
- a: implicated, TAS PMID:14242032; TAS PMID:17101998; TAS PMID:18172198; 2 more
- Sirt3: marker via orthology, IEA based on Sirt3 (Rno)
- Tbc1d5: implicated via orthology, IEA based on rbg-3 (Cel)
- Capn9: implicated via orthology, IEA based on CalpA (Dme)
- Cpb2: marker via orthology, IEA based on CPB2 (Hsa)
- Plcb3: implicated via orthology, IEA based on Plc21C (Dme)
- Alox5ap: marker via orthology, IEA based on ALOX5AP (Hsa)
- Gstp3: implicated via orthology, IEA based on gst-10 (Cel)
- Prkaa2: implicated via orthology, IEA based on AMPKα (Dme)
- Pnpla5: implicated via orthology, IEA based on bmm (Dme)
- Igfbp2: implicated via orthology, IEA based on IGFBP2 (Hsa)
- Stim2: implicated via orthology, IEA based on Stim (Dme)
- Adrb3 (adrenergic receptor, beta 3): implicated via orthology, IEA based on ADRB3 (Hsa)
- Lpin1: implicated via orthology, IEA based on lpin-1 (Cel)
- Bbs1 (Bardet-Biedl syndrome 1): implicated, TAS (Bbs1<Gt1Nk>) PMID:15322545 | implicated via orthology, IEA based on BBS1 (Hsa), bbs-1 (Cel)
- Pdx1 (pancreatic and duodenal homeobox 1): marker via orthology, IEA based on PDX1 (Hsa)
- Selp (selectin, platelet): marker via orthology, IEA based on SELP (Hsa)
- Capn8: implicated via orthology, IEA based on CalpA (Dme)
- Ifng: marker via orthology, IEA based on Ifng (Rno)
- Plxnb1: implicated via orthology, IEA based on PlexB (Dme)
- Bad: marker via orthology, IEA based on Bad (Rno)
- Prkcb (protein kinase C, beta): marker via orthology, IEA based on Prkcb (Rno)
- Cox8b: implicated via orthology, IEA based on Cox8b (Rno)
- Cnr1: implicated via orthology, IEA based on CNR1 (Hsa), Cnr1 (Rno) | marker via orthology, IEA based on Cnr1 (Rno)
- Lpl: marker via orthology, IEA based on Lpl (Rno)
- Mlxipl: marker via orthology, IEA based on MLXIPL (Hsa)
- Notch3: implicated via orthology, IEA based on glp-1 (Cel)
- Acat1: implicated via orthology, IEA based on kat-1 (Cel)
- Adipoq: marker via orthology, IEA based on ADIPOQ (Hsa), Adipoq (Rno)
- Otc: marker via orthology, IEA based on Otc (Rno)
- Gng5 (G protein subunit gamma 5): implicated via orthology, IEA based on Gγ1 (Dme)
- Hsd11b1: implicated via orthology, IEA based on Hsd11b1 (Rno) | marker via orthology, IEA based on HSD11B1 (Hsa)
- Gna11: implicated via orthology, IEA based on Gαq (Dme)
- Il1rn: marker via orthology, IEA based on IL1RN (Hsa)
- Acox1: marker via orthology, IEA based on Acox1 (Rno)
- Nppa: marker via orthology, IEA based on NPPA (Hsa)
- Ankrd26: implicated, TAS (Ankrd26<Gt(XK525)Byg>) PMID:18162531
- Zfhx3: implicated via orthology, IEA based on zfh-2 (Cel)
- Notch1: implicated via orthology, IEA based on glp-1 (Cel)
- Gpam (glycerol-3-phosphate acyltransferase, mitochondrial): marker via orthology, IEA based on Gpam (Rno)
- App (amyloid beta precursor protein): marker via orthology, IEA based on APP (Hsa)
- Apoc2l: marker via orthology, IEA based on APOC2 (Hsa)
- Capn10: implicated via orthology, IEA based on CAPN10 (Hsa)
- Slc2a1: implicated via orthology, IEA based on SLC2A1 (Hsa)
- Ncoa3 (nuclear receptor coactivator 3): implicated via orthology, IEA based on NCOA3 (Hsa)
- Plxnd1: implicated via orthology, IEA based on PlexB (Dme)
- Scp2 (sterol carrier protein 2, liver): implicated via orthology, IEA based on daf-22 (Cel)
- Dchs1: implicated via orthology, IEA based on ds (Dme)
- Stat1: implicated via orthology, IEA based on Stat4 (Rno)
- Akr1c20: marker via orthology, IEA based on AKR1C1 (Hsa), AKR1C2 (Hsa)
- Capn11: implicated via orthology, IEA based on CalpA (Dme)
- Gng7: implicated via orthology, IEA based on Gγ1 (Dme)
- Timp1: marker via orthology, IEA based on TIMP1 (Hsa)
- Plaur: marker via orthology, IEA based on PLAUR (Hsa)
- Nkx6-2: implicated via orthology, IEA based on HGTX (Dme)
- Gnrhr: implicated via orthology, IEA based on AkhR (Dme)
- Rb1: marker via orthology, IEA based on RB1 (Hsa)
- Atp5f1c: marker via orthology, IEA based on ATP5F1C (Hsa)
- Igfbp3: marker via orthology, IEA based on Igfbp3 (Rno)
- Hmgcs1: marker via orthology, IEA based on Hmgcs1 (Rno)
- Srebf1: marker via orthology, IEA based on Srebf1 (Rno)
- Edn1: implicated via orthology, IEA based on EDN1 (Hsa)
- Etv5: implicated via orthology, IEA based on Ets96B (Dme)
- Cckar: implicated via orthology, IEA based on CCKAR (Hsa), Cckar (Rno)
- Ntrk2: implicated via orthology, IEA based on NTRK2 (Hsa)
- Sdk1: implicated via orthology, IEA based on sdk (Dme)
- Crp: marker via orthology, IEA based on CRP (Hsa); IEA based on Crp (Rno)
- Srebf2: marker via orthology, IEA based on Srebf2 (Rno)
- Sec16b: implicated via orthology, IEA based on Sec16 (Dme)
- Stk3: implicated via orthology, IEA based on hpo (Dme)
- Il6: marker via orthology, IEA based on IL6 (Hsa), Il6 (Rno); IEA based on Il6 (Rno) | implicated via orthology, IEA based on IL6 (Hsa)
- Snap25: implicated, TAS (Snap25<tm1.1Bark>) PMID:26195742
- Gstm1 (glutathione S-transferase, mu 1): implicated via orthology, IEA based on gst-10 (Cel)
- Mir223: marker via orthology, IEA based on MIR223 (Hsa)
- Timo: implicated, TAS (Timo) PMID:17652166
- Gorasp2: implicated via orthology, IEA based on Grasp65 (Dme)
- Dchs2 (dachsous cadherin related 2): implicated via orthology, IEA based on ds (Dme)
- Slc6a3 (solute carrier family 6 (neurotransmitter transporter, dopamine), member 3): implicated via orthology, IEA based on SLC6A3 (Hsa)
- Esr1: implicated via orthology, IEA based on Esr1 (Rno)
- Prkci (protein kinase C, iota): implicated, TAS (Prkci<tm1Rfar>) PMID:17641777
- Akr1cl: marker via orthology, IEA based on AKR1C1 (Hsa), AKR1C2 (Hsa)
- Pgr: implicated via orthology, IEA based on PGR (Hsa)
- Il3: marker via orthology, IEA based on IL3 (Hsa)
- Fabp3: marker via orthology, IEA based on FABP3 (Hsa)
- Serpina12: implicated via orthology, IEA based on Serpina12 (Rno)
- Adarb1: implicated via orthology, IEA based on Adarb1 (Rno)
- Pmch: marker via orthology, IEA based on Pmch (Rno)
- Nt5c2: implicated via orthology, IEA based on ntfc-1 (Cel)
- Gstt1: marker via orthology, IEA based on Gstt1 (Rno)
- Agrp (agouti related neuropeptide): marker via orthology, IEA based on AGRP (Hsa), Agrp (Rno) | implicated via orthology, IEA based on AGRP (Hsa)
- Hgf: marker via orthology, IEA based on HGF (Hsa)
- Slc9a3: marker via orthology, IEA based on Slc9a3 (Rno)
- Cntf: implicated via orthology, IEA based on CNTF (Hsa)
- Akt2: marker via orthology, IEA based on AKT2 (Hsa), Akt2 (Rno)
- Thbs1: marker via orthology, IEA based on THBS1 (Hsa)
- Mttp: implicated via orthology, IEA based on MTTP (Hsa)
- Aldh1a7: implicated via orthology, IEA based on alh-1 (Cel)
- Apod (apolipoprotein D): implicated via orthology, IEA based on APOD (Hsa)
- Apoc2: marker via orthology, IEA based on APOC2 (Hsa)
- Ucp2: implicated via orthology, IEA based on UCP2 (Hsa)
- Gstm2: implicated via orthology, IEA based on gst-10 (Cel)
- Gapdh: marker via orthology, IEA based on Gapdh (Rno)
- Sirt6 (sirtuin 6): marker via orthology, IEA based on Sirt6 (Rno)
- Cidea: implicated via orthology, IEA based on CIDEA (Hsa)
- Nr3c2: marker via orthology, IEA based on Nr3c2 (Rno)
- Tlr4: implicated via orthology, IEA based on Tlr4 (Rno)
- Tcf12: implicated via orthology, IEA based on hlh-2 (Cel)
- Alms1: implicated, TAS (Alms1<Gt(XH152)Byg>) PMID:16000322; TAS (Alms1<bbb>)
- Nos3: marker via orthology, IEA based on Nos3 (Rno)
- Aacs (acetoacetyl-CoA synthetase): marker via orthology, IEA based on Aacs (Rno)
- Plin3: implicated via orthology, IEA based on Lsd1 (Dme), Lsd2 (Dme)
- Ppargc1a: marker via orthology, IEA based on Ppargc1a (Rno)
- Cav1: marker via orthology, IEA based on Cav1 (Rno)
- Pomc: implicated, TAS (Pomc<tm1Sora>) PMID:15070780 | implicated via orthology, IEA based on POMC (Hsa), Pomc (Rno) | marker via orthology, IEA based on Pomc (Rno)
- Akr1c21: marker via orthology, IEA based on AKR1C1 (Hsa), AKR1C2 (Hsa)
- Igfbp6: implicated via orthology, IEA based on IGFBP6 (Hsa)
- Gng12: implicated via orthology, IEA based on Gγ1 (Dme)
- Drd1: marker via orthology, IEA based on Drd1 (Rno)
- Glp1r: implicated via orthology, IEA based on GLP1R (Hsa) | marker via orthology, IEA based on Glp1r (Rno)
- Gpr12: implicated, TAS (Gpr12<tm1Dgen>) PMID:16887097
- Cdk4: implicated via orthology, IEA based on CDK4 (Hsa)
- Htr2a: implicated via orthology, IEA based on HTR2A (Hsa)
- Ace: implicated via orthology, IEA based on ACE (Hsa) | marker via orthology, IEA based on Ace (Rno)
- Itih4: marker via orthology, IEA based on Itih4 (Rno)
- Pcsk1n: implicated via orthology, IEA based on Pcsk1n (Rno)
- Stim1: implicated via orthology, IEA based on Stim (Dme)
- Stk11: marker via orthology, IEA based on Stk11 (Rno)
- Drd2 (dopamine receptor D2): marker via orthology, IEA based on Drd2 (Rno) | implicated via orthology, IEA based on DRD2 (Hsa)
- Ccl7: marker via orthology, IEA based on CCL7 (Hsa)
- Vwf: marker via orthology, IEA based on VWF (Hsa), Vwf (Rno)
- Etv4: implicated via orthology, IEA based on Ets96B (Dme)
- Wdtc1: implicated via orthology, IEA based on adp (Dme), adpr-1 (Cel)
- Ccr3: marker via orthology, IEA based on CCR3 (Hsa)
- Prkaa1: implicated via orthology, IEA based on AMPKα (Dme)
- Npy: marker via orthology, IEA based on Npy (Rno)
- Mc4r: implicated, TAS (Mc4r<tm1Dhu>) PMID:9019399 | marker via orthology, IEA based on Mc4r (Rno) | implicated via orthology, IEA based on MC4R (Hsa), Mc4r (Rno)
- Lep: implicated, TAS (Lep<ob>) PMID:16394172; TAS (Lep<ob>) PMID:12885755; TAS (Lep<ob>) PMID:12136396; 1 more | implicated via orthology, IEA based on LEP (Hsa), Lep (Rno)
- Fabp2: implicated via orthology, IEA based on FABP2 (Hsa)
- Insr: implicated via orthology, IEA based on INSR (Hsa)
- Prl (prolactin): marker via orthology, IEA based on PRL (Hsa)
- Ccl12 (C-C motif chemokine ligand 12): marker via orthology, IEA based on CCL2 (Hsa), CCL7 (Hsa)
- Angptl6: implicated, TAS (Angptl6<tm1Yo>) PMID:15778720
- Acacb: marker via orthology, IEA based on Acacb (Rno)
- Lipc: marker via orthology, IEA based on LIPC (Hsa) | implicated via orthology, IEA based on Lipc (Rno)
- Slc27a4: marker via orthology, IEA based on SLC27A4 (Hsa)
- Crhbp: marker via orthology, IEA based on Crhbp (Rno)
- Ren1: marker via orthology, IEA based on REN (Hsa)
- Gck: implicated via orthology, IEA based on Gck (Rno)
- Fam120a: implicated via orthology, IEA based on FAM120A (Hsa)
- Mtor: marker via orthology, IEA based on Mtor (Rno)
- Sirt1: marker via orthology, IEA based on Sirt1 (Rno)
- Rbp4: marker via orthology, IEA based on RBP4 (Hsa), Rbp4 (Rno); IEA based on RBP4 (Hsa)
- Mapk3: marker via orthology, IEA based on MAPK3 (Hsa)
- Ren2: marker via orthology, IEA based on REN (Hsa)

Further genes annotated to more specific terms (34):
Cyp7a1, Vps13a, Acss2, Cela2a, Cyfip1, Fas, Vldlr, Ctnnbl1, Hdac8, Phf6, Trip12, Las1l, Eif2s3y, Snord116, Eif2s3x, Slc2a9, Vps13c, Hmgcr, Dyrk1b, Atp2a2, Scarb1, Ctf1, Snrpn, Cep19, Ddx5,
Trp53inp1, Acsm3, Ddx17, Ndn, Bax, Cck, Magel2, Vps13b, Aqp7
